# JHU-029

Organism: Homo sapiens
Source: Harmonizome dataset COSMIC Cell Line Gene CNV Profiles
Set type: cell line
Association: gene-cell line associations by copy number variation of gene across cell lines
Measurement: copy number variation by microarray

Human head and neck squamous cell carcinoma (HNSCC) cell line. (BRENDA Tissue and Enzyme Source Ontology, BTO_0003888)

High copy number (121):
- MIR4454 (microRNA 4454)
- CFAP90 (cilia and flagella associated protein 90)
- IRX1 (iroquois homeobox 1)
- FASTKD3 (FASTK mitochondrial RNA regulator 3)
- MTRR (5-methyltetrahydrofolate-homocysteine methyltransferase reductase)
- DROSHA (drosha ribonuclease III)
- BASP1-AS1 (BASP1 antisense RNA 1)
- C5orf22 (chromosome 5 open reading frame 22)
- MIR4458 (microRNA 4458)
- LOC729506
- MIR4636 (microRNA 4636)
- TARS1 (threonyl-tRNA synthetase 1)
- SUB1 (SUB1 regulator of transcription)
- SNORD72 (small nucleolar RNA, C/D box 72)
- RXFP3 (relaxin family peptide receptor 3)
- TTC33 (tetratricopeptide repeat domain 33)
- LOC340113
- ZNF622 (zinc finger protein 622)
- CARD6 (caspase recruitment domain family member 6)
- SEMA5A (semaphorin 5A)
- SNORD123 (small nucleolar RNA, C/D box 123)
- MARCHF11 (membrane associated ring-CH-type finger 11)
- LOC100506548
- TAS2R1 (taste 2 receptor member 1)
- RETREG1 (reticulophagy regulator 1)
- PRKAA1 (protein kinase AMP-activated catalytic subunit alpha 1)
- RPL37 (ribosomal protein L37)
- BASP1 (brain abundant membrane attached signal protein 1)
- NPR3 (natriuretic peptide receptor 3)
- PLCXD3 (phosphatidylinositol specific phospholipase C X domain containing 3)
- LOC401177
- SLC45A2 (solute carrier family 45 member 2)
- PTGER4 (prostaglandin E receptor 4)
- MROH2B (maestro heat like repeat family member 2B)
- C1QTNF3 (C1q and TNF related 3)
- MYO10 (myosin X)
- AMACR (alpha-methylacyl-CoA racemase)
- C7 (complement C7)
- GDNF (glial cell derived neurotrophic factor)
- CPLANE1 (ciliogenesis and planar polarity effector complex subunit 1)
- EGFLAM-AS4 (EGFLAM antisense RNA 4)
- EGFLAM-AS2 (EGFLAM antisense RNA 2)
- ANKH (ANKH inorganic pyrophosphate transport regulator)
- DNAH5 (dynein axonemal heavy chain 5)
- EGFLAM (EGF like, fibronectin type III and laminin G domains)
- OTULINL (OTU deubiquitinase with linear linkage specificity like)
- LOC100130744 (uncharacterized LOC100130744)
- SPEF2 (sperm flagellar and cilia associated 2)
- NUP155 (nucleoporin 155)
- GDNF-AS1 (GDNF antisense RNA 1)
- MIR3650 (microRNA 3650)
- DAB2 (DAB adaptor protein 2)
- LIFR (LIF receptor subunit alpha)
- IL7R (interleukin 7 receptor)
- C6 (complement C6)
- MIR4637 (microRNA 4637)
- RICTOR (RPTOR independent companion of MTOR complex 2)
- WDR70 (WD repeat domain 70)
- FYB1 (FYN binding protein 1)
- SLC1A3 (solute carrier family 1 member 3)
- C9 (complement C9)
- FBXO4 (F-box protein 4)
- CAPSL (calcyphosine like)
- LOC646719
- LOC648987
- OSMR (oncostatin M receptor)
- OXCT1 (3-oxoacid CoA-transferase 1)
- GHR (growth hormone receptor)
- RIMOC1 (RAB7A interacting MON1-CCZ1 complex subunit 1)
- LOC100132356 (uncharacterized LOC100132356)
- CCL28 (C-C motif chemokine ligand 28)
- ZBTB35 (zinc finger and BTB domain containing 35)
- HMGCS1 (3-hydroxy-3-methylglutaryl-CoA synthase 1)
- NIPBL (NIPBL cohesin loading factor)
- LOC100506639 (uncharacterized LOC100506639)
- ANXA2R (annexin A2 receptor)
- TRIO (trio Rho guanine nucleotide exchange factor)
- LOC153684
- MRPS30 (mitochondrial ribosomal protein S30)
- FBXL7 (F-box and leucine rich repeat protein 7)
- UGT3A2 (UDP glycosyltransferase family 3 member A2)
- SKP2 (S-phase kinase associated protein 2)
- PAIP1 (poly(A) binding protein interacting protein 1)
- UGT3A1 (UDP glycosyltransferase family 3 member A1)
- TMEM267 (transmembrane protein 267)
- CCDC152 (coiled-coil domain containing 152)
- MIR580 (microRNA 580)
- SELENOP (selenoprotein P)
- C5orf34 (chromosome 5 open reading frame 34)
- LMBRD2 (LMBR1 domain containing 2)
- RANBP3L (RAN binding protein 3 like)
- HCN1 (hyperpolarization activated cyclic nucleotide gated potassium channel 1)
- AGXT2 (alanine--glyoxylate aminotransferase 2)
- DNAJC21 (DnaJ heat shock protein family (Hsp40) member C21)
- RAI14 (retinoic acid induced 14)
- PRLR (prolactin receptor)
- FGF10 (fibroblast growth factor 10)
- RAD1 (RAD1 checkpoint DNA exonuclease)
- TTC23L (tetratricopeptide repeat domain 23 like)
- BRIX1 (biogenesis of ribosomes BRX1)
- NNT (nicotinamide nucleotide transhydrogenase)
- LOC340107
- LOC442132 (golgin A6 family-like 1 pseudogene)
- ADCY2 (adenylate cyclase 2)
- ZFR (zinc finger RNA binding protein)
- MTMR12 (myotubularin related protein 12)
- MIR4279 (microRNA 4279)
- ADAMTS12 (ADAM metallopeptidase with thrombospondin type 1 motif 12)
- LOC285692
- PDZD2 (PDZ domain containing 2)
- GOLPH3 (golgi phosphoprotein 3)
- CTNND2 (catenin delta 2)
- LSP1P3 (LSP1 pseudogene 3)
- CDH6 (cadherin 6)
- PRDM9 (PR/SET domain 9)
- CDH10 (cadherin 10)
- CDH9 (cadherin 9)
- PMCHL1 (pro-melanin concentrating hormone like 1 (pseudogene))
- GUSBP1 (GUSB pseudogene 1)
- CDH18 (cadherin 18)
- CDH12 (cadherin 12)

Low copy number (6):
- F11 (coagulation factor XI)
- MTNR1A (melatonin receptor 1A)
- FAT1 (FAT atypical cadherin 1)
- SLCO1A2 (solute carrier organic anion transporter family member 1A2)
- IAPP (islet amyloid polypeptide)
- ELAVL2 (ELAV like RNA binding protein 2)
